Gene set: MAP4K2
Species: Homo sapiens
Database: Harmonizome dataset PhosphoSitePlus Substrates of Kinases
Description: mitogen-activated protein kinase kinase kinase kinase 2. The protein encoded by this gene is a member of the serine/threonine protein kinase family. Although this kinase is found in many tissues, its expression in lymphoid follicles is restricted to the cells of germinal centre, where it may participate in B-cell differentiation. This kinase can be activated by TNF-alpha, and has been shown to specifically activate MAP kinases. This kinase is also found to interact with TNF receptor-associated factor 2 (TRAF2), which is involved in the activation of MAP3K1/MEKK1. Alternative splicing results in multiple transcript variants. [provided by RefSeq, Apr 2015] (NCBI Entrez Gene Database, 5871)
Link: http://www.ncbi.nlm.nih.gov/gene/5871
Set type: kinase
Association: substrate-kinase associations from low-throughput or high-throughput phosphoproteomics data
Measurement: association by data aggregation

Genes (1):
- PRH1 (proline rich protein HaeIII subfamily 1)
